LZTS2 (Homo sapiens): relations recorded in MSigDB transcription factor motif sets

LZTS2 has its expression controlled by ARNT; ELK1; ETS2; ETV4; FOXA1; FOXF2; FOXO4; IRF1; ITGAL; LEF1; MAF; MAX; MECOM; MEF2A; MYC; NHLH1; NKX2-1; NR3C1; PAX4; PITX2; REPIN1; SP1; TCF3; TFAP4; TFCP2.
LZTS2 has its expression controlled by TP53; UBP1; ZBTB14; ZEB1.